# regulation of glucosylceramide biosynthetic process

Organism: Macaca mulatta
Source: Gene Ontology annotations
Aspect: biological process
Evidence codes: IEA electronic annotation

Any process that modulates the frequency, rate or extent of the chemical reactions and pathways resulting in the formation of glucosylceramide.

Genes annotated directly (1):
- GLTP (glycolipid transfer protein): involved in, IEA

Identifier: GO:0046317
Synonyms: regulation of glucosylceramide anabolism; regulation of glucosylceramide biosynthesis; regulation of glucosylceramide formation; regulation of glucosylceramide synthesis
Parent terms: is a regulation of ceramide biosynthetic process
Regulates: regulates glucosylceramide biosynthetic process
